Organism: Arabidopsis thaliana
Source: Gene Ontology annotations
Aspect: biological process
Evidence codes: IBA biological aspect of ancestor

Genes annotated directly (1):
- AT3G54130 (Josephin family protein): involved in, IBA

GO term: negative regulation of TORC1 signaling
Any process that stops, prevents or reduces the frequency, rate or extent of TORC1 signaling.
Identifier: GO:1904262
Synonyms: down regulation of TORC1 signal transduction; down regulation of TORC1 signaling; down-regulation of TORC1 signal transduction; down-regulation of TORC1 signaling; downregulation of TORC1 signal transduction; downregulation of TORC1 signaling
Parent terms: is a negative regulation of TOR signaling; is a regulation of TORC1 signaling
Regulates: negatively regulates TORC1 signaling
